Organism: Mus musculus
Source: miEAA, NPInter mature

microRNAs (9):
mmu-miR-543-3p, mmu-miR-449b, mmu-miR-449a-5p, mmu-miR-449c-5p, mmu-miR-34c-5p, mmu-miR-155-5p, mmu-miR-34b-5p, mmu-miR-423-3p, mmu-miR-181c-5p

microRNA set: NONMMUG042711
